Vdr (vitamin D (1,25-dihydroxyvitamin D3) receptor)
Mus musculus, RegNetwork

Targets (61):
- Nrbf2 (nuclear receptor binding factor 2)
- Cdx2 (caudal type homeobox 2)
- Rars1 (arginyl-tRNA synthetase 1)
- Nr2c2ap (nuclear receptor 2C2-associated protein)
- Nr2f6 (nuclear receptor subfamily 2, group F, member 6)
- Nr2e1 (nuclear receptor subfamily 2, group E, member 1)
- Nr1d1 (nuclear receptor subfamily 1, group D, member 1)
- Nr5a1 (nuclear receptor subfamily 5, group A, member 1)
- Atp2b1 (ATPase, Ca++ transporting, plasma membrane 1)
- Rorc (RAR-related orphan receptor gamma)
- Trpv6 (transient receptor potential cation channel, subfamily V, member 6)
- Thrb (thyroid hormone receptor beta)
- Myd88 (myeloid differentiation primary response gene 88)
- Trim24 (tripartite motif-containing 24)
- Stat1 (signal transducer and activator of transcription 1)
- Nr4a1 (nuclear receptor subfamily 4, group A, member 1)
- Pparg (peroxisome proliferator activated receptor gamma)
- Tirap (toll-interleukin 1 receptor (TIR) domain-containing adaptor protein)
- Snw1 (SNW domain containing 1)
- Nr0b1 (nuclear receptor subfamily 0, group B, member 1)
- Hr (Hr, lysine demethylase and nuclear receptor corepressor)
- Ipo4 (importin 4)
- Rarg (retinoic acid receptor, gamma)
- Smad3 (SMAD family member 3)
- Nr1h3 (nuclear receptor subfamily 1, group H, member 3)
- Rxrb (retinoid X receptor beta)
- Rxra (retinoid X receptor alpha)
- Emx1 (empty spiracles homeobox 1)
- S100g (S100 calcium binding protein G)
- Prkca (protein kinase C, alpha)
- Mapk14 (mitogen-activated protein kinase 14)
- Hnf4a (hepatic nuclear factor 4, alpha)
- Nr4a2 (nuclear receptor subfamily 4, group A, member 2)
- Gfi1 (growth factor independent 1 transcription repressor)
- Med1 (mediator complex subunit 1)
- Slc8a1 (solute carrier family 8 (sodium/calcium exchanger), member 1)
- Esrrb (estrogen related receptor, beta)
- Nr1i2 (nuclear receptor subfamily 1, group I, member 2)
- Camk4 (calcium/calmodulin-dependent protein kinase IV)
- Snai1 (snail family zinc finger 1)
- Nr1i3 (nuclear receptor subfamily 1, group I, member 3)
- Cyp24a1 (cytochrome P450, family 24, subfamily a, polypeptide 1)
- Gc (vitamin D binding protein)
- Rdh5 (retinol dehydrogenase 5)
- Nr5a2 (nuclear receptor subfamily 5, group A, member 2)
- Nr0b2 (nuclear receptor subfamily 0, group B, member 2)
- Grip1 (glutamate receptor interacting protein 1)
- Cyp7a1 (cytochrome P450, family 7, subfamily a, polypeptide 1)
- Gtf2b (general transcription factor IIB)
- Map2k6 (mitogen-activated protein kinase kinase 6)
- Ppard (peroxisome proliferator activator receptor delta)
- Nr1d2 (nuclear receptor subfamily 1, group D, member 2)
- Trpv5 (transient receptor potential cation channel, subfamily V, member 5)
- Ncoa1 (nuclear receptor coactivator 1)
- Calb1 (calbindin 1)
- Esr2 (estrogen receptor 2 (beta))
- Esrrg (estrogen-related receptor gamma)
- Pth (parathyroid hormone)
- Nr1h4 (nuclear receptor subfamily 1, group H, member 4)
- Camp (cathelicidin antimicrobial peptide)
- Slc34a2 (solute carrier family 34 (sodium phosphate), member 2)
